Organism: Homo sapiens
Source: ChEA3 tissue library, osteoblast
Content: genes co-expressed with the factor in samples of this tissue

Co-expressed genes (300):
ZNF471, AGO3, ZNF233, ZBP1, TBC1D32, ABO, CFAP69, ZNF571, ZNF37A, CAPS2, ACSM3, FAM227A, ZNF527, MDM4, FBXO15, ZNF429, FCRL5, SFT2D2, EYS, APOL4, ZDHHC15, ERVW-1, TRAPPC3L, CSPG4P12, ANKRD36BP2,
RP11-124L9.2, ZNF37BP, C4BPB, FAM47E, ETFBKMT, ZFP14, TMPRSS4, ZNF347, TMC2, B4GALNT2, FGF13, ZNF844, ZNF382, AC008072.1, SERPINA10, GOLGA2P5, BAZ2B, ZNF611, ACSM2A, DIPK2B, CLN5, ASPA, ZNF606, EFCAB12, GTF2IP7,
PATE4, ASB4, ADH4, RP11-455G16.1, SMAD2, DNM1P51, IGFL4, ZNF385C, SPATA6L, ZNF345, CTCFL, AKR1B15, MPV17L, NDUFB9P1, CD6, USP8, GTF2IRD2, RP11-749H20.3, ZNF445, KCNB1, ZNF568, ADAM32, TAC4, ZNF483, RP11-1023L17.1,
EFCAB6, CYP46A1, RP11-386I23.1, FYB2, CCDC30, GALR1, IQCF3, ZNF814, ZNF670-ZNF695, RP11-1023L17.2, UBE2Q2P2, EFCAB3, FAM186A, INMT, ZNF766, LILRB4, HTRA4, CCDC169, SULT1C5P, INPP5B, ARHGAP15, FMO5, ZNF431, ODAD1, RORC,
TCEANC, ZNF426, CCL16, ZNF765, TMEM236, PDE6A, SLC24A2, CCDC122, DNAJC19P6, SLC28A2, INSL6, YBX1P7, RP11-484L7.1, RGSL1, ZNF19, ZNF333, NCMAP, RP11-452D2.2, FTO, KATNAL2, WTIP, FER1L5, NPAP1, STK33, NXNL2,
C10orf53, CSMD3, ITK, KCNV1, FBXL20, LECT2, POTEC, HTN1, ZNF493, ANKRD20A19P, DELEC1, RDH16, C12orf76, CTD-2554C21.2, WHAMMP3, ABRAXAS1, NLRC3, ZNF280D, ALOX12P2, CIAO2AP1, RP11-346C16.6, TOGARAM2, ANXA13, ZNF660, ZNF780A,
GUSBP2, ZNF26, ZNF268, ZNF562, DNAI4, RPAP2, ZNF717, CCDC125, SLC22A25, SCAI, ODF2L, ZNF430, OR7D2, PROM1, ATXN3, COX5BP3, CTD-2311M21.2, TPH2, SEC14L5, AP3B2, NRSN1, RP11-226E21.4, ZNF8, IGSF6, ZNF383,
TEX9, ZNF70, GADL1, MEGF11, RP11-823P9.3, KIAA2012, ZKSCAN3, CYB5R5, INTU, MYLK3, AC011242.5, HMGN1P12, HCAR1, ZBTB25, PATJ, ACOXL, HMGB1P23, ANKLE1, NRDE2, RP11-646I6.3, ZNF891, CTD-2110K23.1, RP11-526A4.1, ATP9B, OTUD4P1,
ARIH1, RP11-467I20.4, ZNF264, F2RL3, UNC80, HYDIN, SLC38A6, SLC1A6, PCCA, KLRD1, ZNF808, ZBTB3, ELOA3P, ITPRID1, RP11-9J18.1, REL, PLEKHD1, STK3, ESCO1, NOPCHAP1, FAM227B, POU5F2, SLC25A39P1, SPATA17, RP11-719K4.7,
MRPS21P7, MYH7B, FAM228B, CCDC180, ABCA9, USP33, AL023806.1, N4BP2L2, NMNAT1, ECT2L, EFHC1, EPC1, ZNF619, LPAL2, HELB, PIK3C2G, MYORG, KCNE1, MRPS17P1, MYCBPAP, TOR1AIP2, TMEM67, OLA1P3, PLIN5, TIGD1,
KANSL1L, MTARC1, GABPB2, ALDH6A1, LHFPL5, SCART1, ACSM2B, PRDM14, ICA1L, UPK3B, PHF3, CREBRF, DNAH7, RP3-449O17.1, SBF2, RP5-1063M23.3, LRRC74B, IRAK1BP1, H2BC15, DRC3, RP11-384L8.2, CCDC66, CFAP107, SYCP1, LRIG2,
PPP5D1P, RP11-252A24.2, TBCK, STK31, RPS4XP5, ONECUT3, RP1-76C18.1, MBD5, CHP2, ADGRG2, AC109344.1, MAGI2, SLC60A2, FRK, SLFN12L, ADGRE2, SIGLEC8, AL596220.1, CFAP221, PCDHA4, LSM3P2, RP3-492P14.2, MYO15A, RP11-98J23.1, ZNF791

Transcription factor: ZNF546 (zinc finger protein 546)
